Structure: cortical collecting duct
Species: Mus musculus
Database: Alliance of Genome Resources curated wild-type expression
Identifier: EMAPA:28130
Parent terms: part of renal cortex; part of ureteric trunk
Aspect: anatomical structure

Genes expressed here (233):
- 9230104K21Rik: (TS23, RNA in situ)
- 9230110F11Rik: (TS23, RNA in situ)
- Aadac: (TS28, RNA in situ)
- Abr: (TS28, RNA in situ); (TS26, RNA in situ)
- Actc1: (TS28, RNA in situ)
- Adam11: (TS28, RNA in situ) PMID:12088751
- Adamts1: (TS26, RNA in situ)
- Adamts16: (TS26, RNA in situ)
- Adamts5: (TS23, RNA in situ)
- Adgrg1: (TS28, RNA in situ); (TS26, RNA in situ)
- Adgrg6: (TS28, RNA in situ) PMID:37566066
- Adh1: (TS28, RNA in situ)
- Aggf1: (TS27, RNA in situ)
- Aktip: (TS26, RNA in situ)
- Aldh7a1 (aldehyde dehydrogenase family 7, member A1): (TS26, RNA in situ); (TS28, RNA in situ)
- Aldh9a1: (TS26, RNA in situ); (TS28, RNA in situ)
- Aldoa: (TS26, RNA in situ)
- Anpep: (TS28, RNA in situ)
- Anxa11: (TS26, RNA in situ); (TS28, RNA in situ)
- Ap1m2: (TS26, RNA in situ); (TS28, RNA in situ)
- App: (TS26, RNA in situ)
- Aqp2: (TS28, RNA in situ); (TS28, RNA in situ) PMID:35037469; 9 more
- Aqp3: (TS28, RNA in situ) PMID:19367412; (TS28, RNA in situ); 1 more
- Aqp4: (TS28, RNA in situ); (TS26, RNA in situ)
- Aqp6 (aquaporin 6): (TS28, RNA in situ)
- Arhgap24: (TS28, RNA in situ)
- Atp1b1: (TS26, RNA in situ); (TS28, RNA in situ)
- Atp6v0a4: (TS28, immunohistochemistry) PMID:11498539; (TS23, immunohistochemistry) PMID:16177003
- Atp6v1b1: (TS27, RNA in situ) PMID:16177003; (TS28, RNA in situ)
- Azgp1: (TS28, RNA in situ)
- B4galt6: (TS26, RNA in situ); (TS28, RNA in situ)
- Baz2a: (TS23, RNA in situ)
- Bmp7: (TS27, immunohistochemistry) PMID:20375015
- Bsnd: (TS28, RNA in situ)
- C1qbp: (TS23, RNA in situ)
- Ca12: (TS28, immunohistochemistry) PMID:14983512
- Ca2: (TS26, RNA in situ); (TS28, RNA in situ)
- Calb1: (TS28, immunohistochemistry); (TS28, immunohistochemistry) PMID:18618131; 6 more
- Calm2: (TS28, RNA in situ)
- Capg: (TS23, RNA in situ)
- Ccdc198: (TS26, RNA in situ)
- Ccnd1: (TS28, RNA in situ)
- Cd24a: (TS23, RNA in situ)
- Cd2ap: (TS28, RNA in situ); (TS26, RNA in situ)
- Cd83: (TS28, RNA in situ)
- Cdh1: (TS28, immunohistochemistry) PMID:37566066; (TS26, RNA in situ)
- Cdh11: (TS28, RNA in situ); (TS23, RNA in situ)
- Cdk4: (TS28, RNA in situ)
- Cited2: (TS27, RNA in situ)
- Clcn5: (TS26, RNA in situ)
- Clcnkb: (TS28, RNA in situ)
- Cldn6: (TS23, RNA in situ); (TS28, RNA in situ)
- Cldn8: (TS28, RNA in situ); (TS23, RNA in situ); 1 more
- Clu: (TS26, RNA in situ)
- Col18a1: (TS28, RNA in situ); (TS23, RNA in situ)
- Ctnna1: (TS28, RNA in situ)
- Cttn: (TS27, RNA in situ)
- Cux2 (cut-like homeobox 2): (TS27, RNA in situ)
- Cycs: (TS28, RNA in situ)
- Cyp7b1: (TS26, RNA in situ)
- Dab2: (TS28, RNA in situ)
- Dld: (TS28, RNA in situ); (TS26, RNA in situ)
- Dlst: (TS28, RNA in situ)
- Dnajc22: (TS28, RNA in situ)
- Edaradd: (TS23, RNA in situ)
- Ehf: (TS23, RNA in situ)
- Elavl1: (TS23, RNA in situ)
- Elk4: (TS27, RNA in situ)
- Emx2: (TS23, RNA in situ)
- Eps8: (TS28, RNA in situ)
- Eps8l2: (TS26, RNA in situ)
- Eral1: (TS23, RNA in situ)
- Extl3: (TS26, RNA in situ)
- Ezr: (TS26, RNA in situ)
- Fabp3: (TS28, RNA in situ)
- Fblim1: (TS27, RNA in situ)
- Fgfr2: (TS26, RNA in situ)
- Fhod1: (TS26, RNA in situ); (TS28, RNA in situ)
- Folr1: (TS28, RNA in situ)
- Foxi1: (TS26, RNA in situ); (TS28, RNA in situ); 2 more
- Foxj2: (TS27, RNA in situ)
- Frk: (TS28, RNA in situ); (TS26, RNA in situ)
- Fxyd2: (TS28, RNA in situ)
- Gart: (TS26, RNA in situ)
- Gas5: (TS26, RNA in situ)
- Gata2: (TS26, RNA in situ); (TS28, RNA in situ)
- Gata3: (TS27, RNA in situ)
- Gclc: (TS26, RNA in situ)
- Gcnt1: (TS26, RNA in situ)
- Gm2a: (TS26, RNA in situ)
- Gprc5c: (TS26, RNA in situ); (TS28, RNA in situ)
- Gpx6: (TS28, RNA in situ)
- Grik2: (TS26, RNA in situ)
- Gsn: (TS28, immunohistochemistry) PMID:9819354
- Gsr: (TS26, RNA in situ)
- Gss: (TS26, RNA in situ)
- Gstm2: (TS28, RNA in situ); (TS26, RNA in situ)
- Hhex: (TS28, RNA in situ)
- Hmgb1: (TS27, RNA in situ)
- Hnf1b: (TS23, RNA in situ)
- Hnf4a: (TS28, RNA in situ)
- Id1: (TS23, RNA in situ)
- Id2: (TS23, RNA in situ)
- Id3: (TS26, RNA in situ); (TS23, RNA in situ)
- Idh1: (TS28, RNA in situ)
- Ift88: (TS26, immunohistochemistry) PMID:25446516
- Igsf5: (TS26, RNA in situ)
- Ing4: (TS27, RNA in situ)
- Itga7: (TS28, RNA in situ)
- Kank1: (TS26, RNA in situ); (TS28, RNA in situ)
- Kcnj1: (TS26, RNA in situ); (TS28, RNA in situ)
- Kcnk1: (TS26, RNA in situ); (TS28, RNA in situ)
- Kiss1r: (TS27, immunohistochemistry) PMID:20375015
- Kitl: (TS23, RNA in situ)
- Klhdc8a: (TS28, RNA in situ)
- Krt18: (TS28, RNA in situ); (TS26, RNA in situ)
- Krt7: (TS26, RNA in situ); (TS28, RNA in situ)
- Krt8: (TS26, RNA in situ); (TS24, immunohistochemistry); 2 more
- L1cam: (TS28, RNA in situ)
- Lama1: (TS26, RNA in situ)
- Lama5 (laminin, alpha 5): (TS26, RNA in situ)
- Lamb1: (TS28, RNA in situ); (TS26, RNA in situ)
- Lamc1: (TS26, RNA in situ)
- Lig1: (TS26, RNA in situ); (TS28, RNA in situ)
- Lrp2: (TS22, immunohistochemistry)
- Lsr (lipolysis stimulated lipoprotein receptor): (TS27, RNA in situ)
- Mal: (TS28, RNA in situ); (TS26, RNA in situ)
- Map3k7: (TS26, RNA in situ)
- Mboat1: (TS26, RNA in situ)
- Mdh2: (TS28, RNA in situ)
- Me3: (TS28, RNA in situ)
- Mgst1 (microsomal glutathione S-transferase 1): (TS26, RNA in situ)
- Mif: (TS26, RNA in situ)
- Mlxipl: (TS28, RNA in situ)
- Mt1: (TS28, RNA in situ)
- Muc20: (TS26, RNA in situ); (TS28, RNA in situ)
- Ncoa1: (TS27, RNA in situ)
- Ncoa3: (TS27, RNA in situ)
- Niban1: (TS23, RNA in situ)
- Nid2: (TS23, RNA in situ)
- Npnt: (TS23, RNA in situ)
- Otub1: (TS27, RNA in situ)
- Pax2: (TS27, RNA in situ)
- Pax8: (TS23, RNA in situ)
- Pde8b: (TS28, RNA in situ); (TS26, RNA in situ)
- Pkd2: (TS28, immunohistochemistry) PMID:10409293
- Pkhd1: (TS28, immunohistochemistry) PMID:14983006; (TS28, RNA in situ) PMID:14983006
- Pla2g2f: (TS28, RNA in situ)
- Plagl2: (TS27, RNA in situ)
- Plekha1: (TS28, RNA in situ); (TS26, RNA in situ)
- Pole3: (TS27, RNA in situ)
- Pou3f3 (POU domain, class 3, transcription factor 3): (TS23, RNA in situ); (TS27, RNA in situ)
- Ppm1l: (TS26, RNA in situ)
- Ppp1r3c: (TS23, RNA in situ)
- Prdx1: (TS28, RNA in situ); (TS26, RNA in situ)
- Preb: (TS27, RNA in situ)
- Prodh2: (TS28, RNA in situ)
- Prr5l (proline rich 5 like): (TS26, RNA in situ)
- Prss8: (TS26, RNA in situ); (TS28, RNA in situ)
- Ptch1: (TS27, RNA in situ); (TS28, RNA in situ); 1 more
- Ptger1: (TS28, RNA in situ) PMID:35037469
- Rad18: (TS27, RNA in situ)
- Rcc1: (TS28, RNA in situ)
- Rela: (TS27, RNA in situ)
- Rhbg (Rh family B glycoprotein): (TS28, RNA in situ); (TS26, RNA in situ)
- Rnf146: (TS27, RNA in situ)
- Rnf186: (TS23, RNA in situ)
- Saa2: (TS22, immunohistochemistry) PMID:19321596
- Scin (scinderin): (TS28, immunohistochemistry) PMID:9819354
- Scnn1b: (TS23, RNA in situ); (TS28, RNA in situ); 1 more
- Scnn1g: (TS26, RNA in situ); (TS28, RNA in situ)
- Sdhd: (TS26, RNA in situ)
- Sema3c: (TS26, RNA in situ)
- Sema5a: (TS23, RNA in situ)
- Shh (sonic hedgehog signaling molecule): (TS23, RNA in situ)
- Slc13a1: (TS28, RNA in situ)
- Slc13a3: (TS28, RNA in situ)
- Slc16a7: (TS28, RNA in situ); (TS26, RNA in situ)
- Slc17a3: (TS28, RNA in situ)
- Slc19a1: (TS28, RNA in situ)
- Slc1a1: (TS28, RNA in situ)
- Slc22a5: (TS28, RNA in situ)
- Slc25a3: (TS26, RNA in situ); (TS28, RNA in situ)
- Slc25a44: (TS28, RNA in situ)
- Slc25a5: (TS28, RNA in situ)
- Slc26a4: (TS28, RNA in situ)
- Slc2a2: (TS28, RNA in situ)
- Slc33a1: (TS28, RNA in situ)
- Slc35a3: (TS26, RNA in situ)
- Slc35b1: (TS26, RNA in situ)
- Slc3a1: (TS28, RNA in situ)
- Slc43a2: (TS26, RNA in situ)
- Slc47a1: (TS28, RNA in situ)
- Slc4a1: (TS28, immunohistochemistry) PMID:11498539
- Slc4a4: (TS28, RNA in situ)
- Slc8a1: (TS26, RNA in situ); (TS28, RNA in situ)
- Slco4c1: (TS26, RNA in situ); (TS23, RNA in situ)
- Smad1: (TS27, immunohistochemistry) PMID:20375015
- Smarca5: (TS27, RNA in situ)
- Smarce1 (SWI/SNF related BAF chromatin remodeling complex subunit E1): (TS27, RNA in situ)
- Sorl1: (TS26, RNA in situ)
- Sort1: (TS26, RNA in situ)
- Sox4: (TS27, RNA in situ)
- Spint2: (TS23, RNA in situ) PMID:17452023
- Spp1: (TS28, RNA in situ); (TS28, RNA in situ) PMID:18618131
- Stard4: (TS23, RNA in situ)
- Stc1: (TS26, RNA in situ)
- Tbc1d14: (TS26, RNA in situ)
- Tcf7l1: (TS27, RNA in situ)
- Tead2 (TEA domain family member 2): (TS27, RNA in situ)
- Tes: (TS23, RNA in situ)
- Tesc: (TS23, RNA in situ)
- Tfap2b: (TS23, RNA in situ)
- Tinag: (TS28, RNA in situ)
- Tpi1: (TS28, RNA in situ); (TS26, RNA in situ)
- Traf7: (TS28, immunohistochemistry) PMID:40650197
- Trp53: (TS27, RNA in situ)
- Uqcrc1: (TS28, RNA in situ)
- Uqcrh: (TS26, RNA in situ); (TS28, RNA in situ)
- Vav3: (TS28, RNA in situ); (TS26, RNA in situ)
- Vdr: (TS28, RNA in situ)
- Vegfa: (TS26, RNA in situ)
- Vldlr: (TS23, RNA in situ)
- Wfdc2: (TS23, RNA in situ)
- Wnk4 (WNK lysine deficient protein kinase 4): (TS28, RNA in situ); (TS26, RNA in situ)
- Wnt11: (TS26, RNA in situ)
- Wnt4: (TS23, RNA in situ) PMID:17452023; (TS23, RNA in situ)
- Wnt7b: (TS23, RNA in situ); (TS23, RNA in situ) PMID:17452023
- Wnt9b: (TS25, RNA in situ); (TS23, RNA in situ); 5 more
- Wscd1: (TS26, RNA in situ)
- Ywhaq: (TS23, RNA in situ)
- Zbtb7a: (TS27, RNA in situ)
- Zfp7 (zinc finger protein 7): (TS28, RNA in situ); (TS26, RNA in situ)
